Gene set: K562
Species: Homo sapiens
Database: Enrichr library ARCHS4 Cell-lines
Set type: genes most highly and specifically expressed in a cell line or tissue across uniformly processed public RNA-seq samples
Resource: http://amp.pharm.mssm.edu/archs4

Genes (2395):
ZNF876P, RBMXL2, ADAT2, RPL9, UAP1, ADGRB3, MLC1, PIK3CB, CR1L, OFCC1, ZSCAN12, KLRB1, PRSS57, TEX19, GPR68, POU3F4, CYP26A1, SNCG, OR51B2, CYB5R2, GAGE12E, IQGAP2, ZNF137P, DYRK3, STAB2,
VANGL2, PTH2R, VWA3B, RPS26P30, ANO9, PRPF38AP2, ARGFXP2, SMTNL1, VENTXP5, POTEA, KCNK9, PRKCQ, GAGE12J, DOCK11, MSN, OSBP2, COL6A5, ANKRD62P1, PLA2G12A, GAGE12G, RSL24D1P8, CD52, KISS1R, YARS1, CCL24,
OR2R1P, MGAT2P1, CPEB1, NRDC, UBASH3A, RFPL4AP5, NT5M, HSD3B7, MAPK15, PRR16, ING3, ACHE, TAS2R4, NPY6RP, LEF1, ANKRD18DP, MORN4, PDIK1L, NPIPP1, TYROBP, ATP5MC3, RPL7P41, CTSL3P, SEC14L6, EPB42,
CFAP70, CICP4, DMBX1, PHF2P2, RPL23AP7, CCDC116, FBP2P1, ERICH2, ABO, FAM153B, OOSP2, CROCCP2, TMEM116, EGFL7, TRBJ1-6, C13orf42, PNMA6A, ANKRD33, MAGEC2, PI4KAP2, PNISR, NUDT4P2, DYNLT2, IL23R, SLAMF6,
SPATA22, DAP3, RPSA2, AQP10, ESR2, CT47A2, GUCY2C, MT-CO3, OR2A4, P2RX1, ADTRP, RASGEF1A, ENTPD3, GOLGA8F, HCG9P5, SEPTIN6, ABCA8, MATK, DEFB133, SPATA9, EIF1P4, ISX, CSPG4P12, LY6G6F, GIPC3,
MAGEB1, OSBPL6, SFMBT2, ZNF93, WASH3P, LINGO1, LCNL1, RHOXF2B, CHST2, ZNF665, HS3ST3A1, ODCP, DEF6, MLXIP, SSX6P, CPED1, AARS1, FAR2P1, UBE2Q2P9, CBFA2T3, STPG3, LONRF2, WARS1, OR8A3P, HAPLN2,
ERVV-1, ANKRD20A2P, HBA2, FRG1, OR4F1P, TP53TG3B, APOL4, DCP2, IMMP1LP1, SUGT1P2, TUBB1, CLEC18A, INTS6L, MARCHF1, HMGB1P24, SHISA7, WDR64, PAGE4, KCNMB3P1, SNX18P2, PGBD2, MKRN3, GNLY, SLC25A41, TBC1D3D,
IKZF4, GFAP, AURKC, ATP1B2, EN1, ANKRD34C, VN1R7P, MS4A15, ZDHHC20P1, LYL1, CYB5R5, DCHS2, KCNMB3, OR2W3, KIF5A, BTNL8, GPSM3, ENPP7P3, WSCD2, DNAH14, HTATSF1P2, UNC13D, SLC6A19, BEX5, FTLP12,
SMIM1, LRRC74BNL, UCP2, DOK3, MDH2, MAGEA9B, TPTE2P2, FAM229A, SIGLEC10, GPR55, TNFRSF1B, ZNF785, GPANK1, LYZ, LY6G6C, EXTL1, LUC7L2, PTGES3L-AARSD1, TMEM207, NPM1P50, RAB28P5, CSF2RB, CD37, SPAG6, BNIP3P41,
STAP1, DMXL2, EBLN1, GNRH1, ASNSP1, IL18RAP, FAHD2P1, MTCO1P1, MTND3P23, MAGEC1, EPB41, MT-ND4L, TDRD15, CLEC4E, DES, BCAT1, TDH, FAM90A1, BMS1P8, PNMA8A, TEKT4P2, TAL2, TBX1, CT47B1, FGF11,
GPX5, CRISP3, IYD, ATXN3L, TAS2R62P, TMSB4XP6, ANK1, RNF5, KCNK5, ATP5F1AP10, FN3K, IGHV3-37, STIL, STAC3, CTCFL, KLF2P4, SOD1P3, SIGLEC6, OR2AT4, POTEE, RPS27P29, SF3A3, FAM78A, IGFL1P1, SPMAP2L,
OR11K1P, CD3D, PRAMENP, RNASE6, RPL32P14, SLAMF6P1, AKR1C7P, LDHAL6FP, GTF2IP6, SSMEM1, BSDC1, TP53TG3F, PTBP3, NCR1, FAM170B, CPAMD8, ACSM3, CAND2, HTN3, SMOC2, DERL3, GRAP2, PDLIM1P3, MILR1, RPS18P6,
HCG27, HEPACAM2, OR8A2P, ACSBG1, MS4A2, EIF1B, EZH2, STAB1, CDC45, OR8G7P, IGHV7-40, ACTL9, RPL36AP29, ANKRD36BP2, HLA-DOB, OR4G4P, OR13Z2P, BTK, TSSK1A, MAP1A, CATSPER4, MAGEB16, KRABD1, RPL29P11, CIMAP1D,
IGF2BP1, USP44, RGS17P1, HBA1, RANBP9, ZFP92, AKR1C6P, EIF5AP2, SNX18P8, SMPD4P1, ITM2A, EGFL8, CDHR1, CT45A5, NIFKP6, SEPTIN5, H4C10P, FCN1, NCOR1P2, LPAR5, IL9R, AHSP, KSR1, CASP10, CYCSP10,
GAR1, UBE2Q2P6, CRYBB1, TATDN3, ABCB10P1, HSPD1P11, CD226, COLGALT2, RPL13P, ABHD16A, ART3, ABCB11, R3HDM4, GAB4, DDX11L1, ANKRD20A5P, MAGEA3, TSPAN32, TAF8, IFT25, HP1BP3, LIN28B, HERC2P8, ITGA2B, RPL23AP25,
CRPPA, CYBB, ACSS2, CREB3L1, ABCA7, NUDT13, KRT12, ATP2A3, TAFA2, ZNF33CP, DPEP2, ZNF22, GLOD5, IGLL4P, DNAJC6, ADD2, BAGE2, POU6F2, SSBP3, MTND1P11, SNX18P12, SUMO1P1, OR51B4, MAGEA8, KCNQ4,
MEF2C, PRR13P2, IRAG2, TRBV30, PHF7, EXOC3L2, RPS29P22, HYDIN2, BNIP3P29, PKD1P6, MTATP6P11, NLRP4, ZNF175, PNMA3, UBQLNL, DDIT3, RHOT1P3, LMLN, OR51B3P, NANOGNB, NDUFA5, SSUH2, CD19, NUDT4B, AGO1,
ACTR3C, CDC14A, DNAJC9, MAP3K4, ZDHHC19, XAGE1B, DFFBP1, MYEOV, ZNF280B, CFHR3, ARHGAP4, TRGV3, SH2D1A, TEX13A, GLUL, SPDYE2, MRPL45P1, PRICKLE3, GAGE2E, AIF1, DYNC2I1, DEPDC4, PLA2G3, TTC32, PRF1,
CYCSP17, YBX1P1, GALNT5, TRPV2, TMEM150B, TSLP, INTS9, LCP1, CD200R1L, ADGRD1, ANAPC10P1, DOK2, CHEK2P2, AQP1, H2AC1, VDAC1P11, NIPSNAP3B, GLUD1P3, MLLT10P2, TRBJ1-3, TRGV2, UBE2V1P12, OR10D4P, DCAF16, MTCYBP14,
ADAMTS3, SLC25A42, PRRT1, EPRS1, ECHDC3, PRORSD1P, SLC26A5, ARHGAP19, NCAM2, ZC3HC1, CLRN1, TRGV5P, HMGN1P37, KLRF1, RUMY2, KMT5C, SIGLEC27P, COQ4, MTND3P25, DOC2GP, DPP10, MROH5, FER1L6, DPY19L2P5, CHRM5,
TAC3, E2F6P4, RLN3, DKKL1, PROCA1, OR4F17, PRELID2, PCP2, OR6K2, SWI5, PAGE5, KCNE3, OR4F7P, MARCHF3, ATP8B3, DCAF4L2, GFY, FAM187B2P, OR2B6, HSFX2, NPM1P17, LBH, FAM27E2, GOLGA2P11, PTGDR2,
ITM2BP1, SLC40A1, C3orf86P, SPTB, ACSM1, ABHD5, GSE1, WDR82P1, CETN4P, UGT3A1, STX2, CT45A2, LGALS13, PRIM1, DNMT3B, MAST1, ZNF442, KEL, ZNF619, NSUN4, GABRG1, TNXA, ZBED10P, MAGEA2B, EMID1,
ZAR1, GATA1, GAB3, SRRM1P3, TRPC2, ISYNA1, CADM2, LMNTD1, USP48, TPMT, RPL12P40, LINC01556, GTF2IP5, ANKRD20A8P, ZNF595, ABCF2P2, NUP214, CICP23, HES6, RGS14, DNAJC2, SERPINE4P, PPM1F, LTK, GAGE13,
COX6CP2, HCN3, VTCN1, PPP2R5C, MRPL42P6, MS4A3, GYG1P2, CAPN11, GLUD2, FAM124B, TRPV6, RBM11, MCMDC2, MTCO2P11, GUCA1B, CNST, HSPA8P8, RBM43, FAR2P2, TRIM58, SLC22A4, PTPN7, MAPK1, ADGB, TRPA1,
ANKRD55, MS4A6A, PRADC1P1, RNASEL, PLA2G12AP1, PIM1, PKDREJ, CSNK2B, EZH1, PKLR, PRR9, MIX23P3, SERHL2, CRYBA4, MAN1A1, SNX18P23, BTNL3, UBTFL8, ZNF789, H2BC16P, ATF7IP2, MOB3B, GFI1B, GTF2IP20, FAM86GP,
ASTN1, PPP1R14A, IGHEP2, ADAMTSL4, COX7A2P1, CSMD1, ALDOA, CENPH, VWDE, HERC1, SPI1, LARP1P1, LRRFIP1P1, RPS3AP3, MTATP8P1, PRG2, TPST2, ALDOC, SDHAF3, CBLIF, KRTAP5-11, KCNN1, XKRYP7, FRG1HP, MAGEA2,
HJV, UGT2B7, OR8B9P, PRR35, SSX3, TAF9BP1, FOXL2NB, SLC30A10, OR4G11P, CSAG3, PRKCB, TPTEP1, HDGFL1, LCN6, NBAS, NUDT4, DSCR8, SHPRH, TUBBP9, LILRA2, PANX3, PYDC2, VIPR2, ZDHHC14, TM6SF1,
PSMD5, CLIC2, CD96, NTRK1, DOCK2, GTF2IP8, HOXB2, SLC25A24P2, NAA11, VN2R3P, TYW1B, CLCNKA, FOXD3, LILRB4, OR4F21, OR5BK1P, CALR4P, RAD21L1, STARD8, ASB12, STAT5B, H2AC6, MTCO3P42, MTND3P22, HBZ,
ABCB10P3, CRYM, GVINP1, DUSP8P1, YPEL4, B3GAT3P1, CEP44, GNL3LP1, GRPR, MTCYBP18, SIAH1P1, CYP4F32P, NKG7, PIP4K2A, IQUB, AMPD3, CHCHD3, PCSK5, ARHGAP25, PABPC1P3, LST1, BAGE5, RANBP1, FCGR2A, RNASEH1P2,
ZNF788P, SACK1A, HHLA2, LANCL3, TMEM191C, IGHV3-42, SPATA31A5, RPL7P30, APOC4, NDUFB5P1, GDF2, HSPD1P15, LYRM7, SAPCD1, SNAI1P1, COLEC11, KCNN2, DAPP1, ICAM5, KRT18P5, TP53TG3C, CACNA1I, MRPL51P2, RAD1P1, CT47A8,
TAF1, SEPTIN8, GPR3, SOCS5P5, SNRPG, OR4F8P, IGHVII-46-1, RHD, TMEM81, CYP4F62P, RINT1, NAP1L4P1, VAPA, SAXO2, TKTL1, EXO1, LEPR, ORC1, MLLT10P1, DIRAS3, FEV, TRBJ1-4, PNMT, KASH5, KLK1,
PHB1P11, SMIM24, MTND3P4, IZUMO1, ALG1L13P, DUSP21, MGAT3, ARG2, PPM1E, AGAP6, SLC9C2, GOLGA8B, VAV1, SMIM35, RAC1P9, NXNL1, GABRE, USP32P3, OR6E1P, CYP2T1P, CT47A3, SGMS1, TEX15, ACRBP, NDUFAB1P1,
SLC22A25, RPL11, VN1R71P, WAS, INAFM1, BNIP3P9, PNMA5, INTS4P2, SUCLA2P2, NXF2B, MTCYBP22, SMIM10, STRIP2, HCLS1, MYRF, TSPYL6, KMT5A, SCML2, DIAPH1, FUT1, RNF182, TAS2R6P, OR51B8P, SNRPGP14, P2RY1,
GMPS, IGLV5-52, WT1, PPP1R15A, POTEI, MFGE8, NLRP6, PRDX1P1, NEB, ITGB7, BMP10, SLC24A2, THAP7, CLUL1, PLEKHA4, DUX4L37, PGLYRP4, PPIL2, MTND4P17, LGI4, SETD5, DUSP13B, NBPF5P, SCML2P2, SPRR2D,
PLSCR2, OR8B7P, KCNH4, MRGPRG, ACKR1, RAB27A, LUZP4, CDH12P2, HSPE1P26, XK, SERPINB9, AZU1, TRGV7, GABRA3, HBQ1, RDH13, ZNF300P1, SSX4B, NANOGP10, CLCA1, DNAJC19P5, MYO1F, SCAND3, MTCO1P48, UBAC1,
CD84, ANKRD61, RPS29P12, SLC25A21, UBBP4, MCEMP1, TRBJ1-1, CLCN3P1, OR8B6P, ACCS, TAS2R3, MND1, YWHAEP1, DDX50P1, PTGES3L, RAB3IL1, COX7BP1, DCT, IMPDH1P4, TCAF2P1, ANKLE1, GPR158, PABIR3, KNOP1P5, NIBAN1,
GDA, MT-ATP8, KRT10, WRN, LSM8, GLB1L2, DLK1, BUB1, IL23A, OR4G1P, NHLRC4, EDARADD, NBPF6, MED15P8, GOLGA6L7, SUCLG2P4, RYR1, OR4F4, CRLF3, TMPRSS11CP, POTED, KIF20B, CCDC152, THOC1, CXADRP3,
FAM27D1, CMKLR1, NKX1-1, CARD18, ODAD1, CTAG2, KNTC1, UBN2, NRIP3, TPTE, HNRNPA1P49, TUBA3C, HMGN1P2, PFKFB2, SPRR2F, UBE2L3, TMED10P2, AGAP4, ICAM2, BCL6B, RPS16P5, OR51AB1P, TCERG1, CELA3B, ACKR5,
PGPEP1, SALL2, OR51A10P, CNN1, PRSS45P, RNF212B, ANP32B, GBP5, FAR2P3, FTL, FBXW4P1, OR2T32P, ABCC13, CAVIN2, CTAGE3P, GRIK1, OR8B3, HMGN1P8, GOLGA8A, MYCL, SSB, SNRPFP2, TP53TG3D, ABHD17AP4, LRIF1,
ATP5PO, ZNF602P, TMEM74B, SLFN14, PMPCAP1, VENTX, CABP2, RGPD1, KHDC1L, FXYD5, MAGEA12, OR2W2P, FPR3, RBMXL3, CFH, ARV1, SPATA31A6, AIG1, RHAG, PRPF38A, SPTA1, CALB1, HLA-P, IGHVII-44-2, NXF2,
MRPS33P4, CSAG2, COL6A4P1, CCDC88B, LPL, SSX2IP, FRG1BP, FRG1DP, ARID3A, SSX13P, PRSS42P, SLC43A3, HAND2, CSH2, MEIOSIN, VILL, NDC80, ZNF311, MT-ND2, RHOG, FOXG1, GABBR1, CTH, ZNF321P, SPATA31A3,
FCGR2B, POTEC, MAJIN, NDUFV2, SLC7A8, STRBP, GOLGA6L9, WASF2, ZNF775, TLR8, POTEF, TRIM6, KCNC3, OR8C1P, LAPTM5, GALNTL6, RFPL4B, CA8, H2BC8, CDCA8, TNPO3, FAHD2B, SIGLEC8, OR52A1, ICA1,
EFCAB14P1, XRRA1, TUBAL3, TRGV6, BRCC3P1, MTCO3P11, MAGEA5P, DHDH, TRGV8, CHMP4BP1, DNM1P47, GBP7, RAD51, NASP, TPRXL, ZFPM2, DNAAF3, FHL3, NCKAP1L, CCNYL2, TSEN15, XAGE3, NKAPP1, NAP1L5, HMGCS1,
STEAP1B, MAPDA, TRBC2, TDRD5, TMEM52, PLCL1, MYO18B, LGALS9, ZKSCAN3, SYCP2L, CLEC18B, HNRNPA3P9, MTCO3P12, ANTXR2, TXNIP, CFAP161, DUTP4, TP53TG3, MTCO3P39, CEP152, TCEAL5, NF1P10, NQO2, RNF217, FCRLA,
TNN, GPR63, METTL5, H1-6, PTPRN, ATAD5, MTND2P20, SH2D1B, OR4G3P, PGAM1P11, ST6GAL1, VN1R96P, HBZP1, CETN1, TSSK3, SPATC1L, ALDH1A2, SRGN, NAPSB, PDCD1, ASH2L, SYT10, MTCO3P29, HSPA6, LY6G6E,
SCGB3A2, SLC35F4, ALOX5, FERMT3, TOP3B, DSCR4, ANKRD20A11P, NMUR1, MTFR2, SIGLEC22P, HMGN5, ST6GALNAC1, RBMX2P4, CD46P1, FAM178B, GAGE1, PDCD6IPP2, SSX2B, OR8D1, RTP3, HIGD1AP2, TRBC1, FOXRED1, EP400P1, NBPF22P,
TAF12, APOC1, LIAS, APOBEC3G, ZNF208, FOXH1, MRAP2, GAD1, TRIB2, EFCAB10, TRIM10, STXBP2, GLUD1P6, OR8Q1P, SLCO1A2, VCX3A, NECAB1, LILRP1, UBE2G2, KLHL32, LINC00328-2P, RIMKLBP2, TMPRSS11F, SMAP2, C4orf33,
IL20RB, VN1R110P, MSH5-SAPCD1, NMU, PTPRVP, ZNF726, NFATC3, BNIP3P17, SOX5, SCN7A, LRRC71, PRSS38, ZNF83, AGER, PPP1R16B, OR6R2P, TCF15, TCAP, TSKS, LHX6, DNAH8, CT45A8, SPMIP8, TAS2R20, OR4F3,
CR2, CT47A9, DSG1, FHIT, NXF3, SSX2, ZYG11A, HEPH, IL15RA, SPDYE15, PIWIL4, TECRL, ANKRD20A9P, SIGLEC9, ZNF501, TNNI3, DDX53, LRG1, CYP4F35P, GAPDHP42, MUC4, OR2B2, CNOT10, PSTPIP2, PCNPP3,
NLRP1, PTPRC, CA1, RFPL3S, FXYD7, PRPF19P1, PICALM, SIRAL2, GRID1, OR51Q1, ARL15, ASNS, PPP1R14C, GBA3, ZNF812P, AMHR2, LRRC4B, OTP, SCART1, GTF2IP14, EVI2B, OR8D2, CPXM1, CNR1, CIB2,
TMPRSS4, TKTL2, MTCO1P47, DMRTB1, MICALL2, OCLM, PMS2P6, CSAG1, PKIB, MYH1, HMX3, IGHV4-39, CCDC12, C6orf163, TMUB1, UBR4, CDH9, TNFRSF8, PER3, RPL23AP92, ST3GAL2, IQSEC2, SLC38A5, GOLGA6L2, OR52A5,
SOCS2, CD68, SLC39A3, SPN, TBX15, ANKRD20A3P, USP20, SNAP29, TLR5, GAGE10, WIPF3, MYL4, HOXB4, SASS6, HMGA1, ADGRE2, TAS2R60, TRIM63, CSNK1A1P1, GP6, LRRC37A7P, CTF1, GTF2IP9, CYP4F30P, TAS2R5,
PI4KAP1, RSRP1, GNG8, H4C9, CECR7, LYPD8, H2BC11, IKZF1, RFPL1, SSX9P, CASP9, BST2, PITHD1, BCAS2P2, CCDC169, TPT1P13, DRC8, SNX18P25, CARD11, USP49, MYBPHL, SCML2P1, OR5BH1P, NSUN5P1, SNAP23,
USP51, OR8T1P, KIF2C, HERC2P5, HTR2C, LCN1P1, CT45A1, MAGEB4, PTPRR, COL15A1, WDR76, RAP1GAP, ARL4A, BOLA2P2, PIK3CG, ARHGDIB, XKR3, AKR1C1, PAGE2, RBFOX1, GAL, DNM1P51, KIF2A, BCRP3, MTCO3P38,
UFD1, USH1G, HSPB3, ZC2HC1C, SLC13A3, CT55, SH2B3, C2CD2L, CXXC1P1, OR51B6, SSX4, FNDC3CP, SYT5, FAM182B, PDZK1P1, ACTBP8, SOHLH1, ENTHD1, ZNF728, RPL34P1, FXNP2, SLC16A6P1, ABHD18, MYH8, FANCD2,
ANKRD20A1, TENT5D, AACSP1, ANKRD62, NOSTRIN, RFESD, TTLL3, GOLGA2, APBA2, NUP62CL, SYCE2, OR8G3, FAM9B, RBM41, RPL23AP21, CYP4F25P, NGLY1, POTEKP, SLC15A5, ARPC4-TTLL3, CRKL, OR2AK2, PKHD1L1, DUSP8P5, B3GALT1,
CYP2G1P, BNIP3P39, EPHX2, PALM3, OR8F1P, C3AR1, HPRT1P1, HHLA1, H3C10, GAGE2A, SLC6A8, MXD1, MTIF2, RBM48P1, JAK2, SPATA32, SOX6, MTND6P5, SLC29A2, RHCE, HCRT, CD36, PDE4DIP, MTND4P14, VEGFA,
CCND3, AGAP13P, HMGB2, HNRNPA1P46, H2BC15, OR51J1, TRPV5, ANKRD20A17P, PTPN18, HNRNPDLP4, ANKRD45, TMEM108, CITED1, ERVW-1, IGHVIV-44-1, FOXR2, RADIL, CEACAM18, MYLIP, RUMY4, FRG1KP, SRSF1P1, TREML2, MTND4LP1, HNRNPA1P16,
XAGE1A, HOXB9, SATB2, IL16, IGHV4-34, FRG1JP, TMEM209, CISH, FCGR3B, PRSS44P, HERC2P4, ZNF280A, DSC1, TAS1R1, CFAP58, ADGRV1, OR10AD1, INSIG1, SPAG17, MTCO1P11, NXF4, RPL7L1P10, SNX18P14, TBC1D3, EGF,
CENPIP1, MCF2L2, FAM157A, WNK4, OR8G2P, UBE2Q2P10, SNAI3, IGHV3-38, CD69, SAMSN1, AKR1B15, ABL1, FRMPD2, SPATC1, TBPL1, MTMR8, SEPTIN14P19, GNL2, FRRS1, FCHO1, DNAH3, H2BC12, BTNL9, TESMIN, SCG3,
SNX18P13, HNRNPLP2, FAM238B, PLPPR3, MCFD2P1, PPIG, LVRN, MIS18A, VCX, OR51K1P, NSUN6, GPR85, OR8B10P, RPS12P27, CCDC136, TMC2, KCNJ16, SPATA31C2, MRGPRX2, DMD, TMEM161B, FASTKD1, WHAMMP2, SMCO1, SEPTIN14,
ANGPT1, CD53, TLCD4, OPN1MW, VRK1, MYO3B, CFAP210, CELF2, FGF13, PCSK9, GRAMD4P8, CALHM1, ZEB2, FLNC, HTR1F, CTSLP1, GTF2IP23, LYN, GTF2IP3, TP53TG3E, YOD1, ZNF385D, PATE2, MAPK6P2, HSPA1L,
UQCRHP4, OR7E128P, TRDC, TFDP2, BEX4, GVINP2, HMGN2P11, SLC25A6P5, AADACL4, ANKRD23, LCN15, CCDC8, AUNIP, MACC1, SRRM1, INTS4P1, MATN1, TENT5C, KCND1, NARF, BMP2K, H2BC20P, KIR3DL3, UBE2Q2P1, OR51A1P,
P2RX6, MTHFR, CASS4, INMT-MINDY4, PHF19, PEAR1, MUPP, ZNF518B, OR8B5P, TEKT4, FEZ1, GTPBP2, DKC1, ZNF257, RTL9, CES5A, ERV3-1, CMBL, MUC3A, NFE2, IGSF5, FYB1, SLC43A1, HRC, EMC3-AS1,
PRR29, OPLAH, LDHAL6A, FAAHP1, PACSIN1, TMC8, CT47A4, OR2T8, GYPB, ACTL8, CYP4F27P, RHOT1P2, PTGS1, APOBR, PDE11A, HBBP1, LSM2, FAM86MP, SLC10A4, IGHV3-47, FAM227B, MAEL, NFYAP1, TET1, RNF17,
PRDM7, ZDHHC20P4, ZNF169, FAF1, BATF2, TCAM1P, TPTE2, SLC6A10P, GARS1, GMPR, COCH, OR8A1, RRM2P3, IGHV1-45, ANKRD20A19P, STING1, NKTR, POLR1HASP, HERC2P9, OR6K4P, ATP6V1F, ITPKA, KCNH2, MAGEB2, ACSL6,
VN1R42P, CCDC169-SOHLH2, ARHGAP15, MED15P9, GNRHR, AHI1, GART, NRROS, MS4A4A, SSX15P, ENPP3, ZNF100, ERCC2, CRYZP1, NDUFA5P2, CT45A9, LGALS14, ARHGEF6, COX6B2, DNA2, HFM1, VN1R20P, FRMPD2B, LY6G5B, H2AC9P,
SH2D2A, SNRPGP3, UGT2B28, SYNGR3, ATP6V0A1, THRAP3P1, OR10D3, ZNF887P, FAM89A, PRSS2, TUFMP1, SEPTIN14P8, SLC6A21P, TSSC2, TESPA1, TOMM6, GZMM, RPSAP22, NET1, RBM20, THRSP, RELN, CENPC, SOCS5P2, MTND4P15,
PTGDS, EMP3, GAGE12F, RPL23AP2, APOBEC3D, IFITM4P, TRIM52, DYNAP, VENTXP3, LINC00431, RUMY3, PLCB2, RPS25, GYPA, OR52D1, SAGE4P, MYOT, KIAA2012, ZCCHC7, FBXL13, TMEM156, OTOP2, CTSH, NR6A1, SSX1,
IGHVIII-44, TMOD1, THEMIS2, PTPRH, NPIPA8, SLC25A37, TRGV1, ABCB10, CYP4F29P, WASF4P, MAPRE3, RFPL4AP3, ZMYND8, ERMAP, SH3GL3, PYGM, KCNE1, INSRR, ST8SIA6, PDCD2, LRRC7, NOS3, DBF4, LOC102724594, FAM86LP,
VSTM4, MEIOB, IGSF10, PDLIM4, OPN1SW, IQCF6, ATF4P3, IL12RB2, TFR2, HMGN2P34, OR8G1, CPNE7, SNX18P1Y, OCA2, MPZ, PRTN3, EIF2B3, ZNF534, ATP5IF1, LMOD1, RAB11FIP1, TULP2, ANKRD20A4P, HOMER2P1, RPL23AP53,
ARHGAP9, CD200R1, TOB2P1, SORCS1, RNF24, VPS13D, BEND2, ZNF717, RPS15AP10, FOXA3, ZNF596, ADCY10, CR1, SLC30A8, CTAGE6, ALDH1L2, MAN2A2, TFPI, MOB1B, ZNF415P1, ZNF680P1, SAGE1, CLIC1, STAT5A, FDFT1,
TRBV20-1, GALNT12, HOXB3, ZNF506, ST3GAL1P1, MPC1, CD22, PLCD1, PPP1R3A, FOXL2, DDX11L2, IGHVIII-38-1, CLCNKB, LRCH2, MAGEA1, SLC44A4, TMEM247, ETV1, MRPS18AP1, LIMS1, NLRP2, ZNF681, PAGE1, NDUFB4P6, PYCR2,
ZNF670-ZNF695, RPL23AP45, REEP6, RHOXF2, SLC5A1, OR51M1, DHRS2, PPIHP1, LSP1P3, ADAMTS14, CASP14, PIM2, ECM1, FBXO15, RUMY1, TRIM67, SCIN, STAG3L2, PMS2P5, AK2, NCR3, CALN1, TBX18, PRDM9, NPIPA2,
NEPNP, RBM28, CHMP1B2P, CXCL11, MAGEC3, LRATD1, GIPR, SLCO2B1, RNASEH1P1, CCDC28B, ERVFRD-1, OR4G2P, PASD1, AURKAP1, TRBJ1-5, EFHB, TENM1, OR8B1P, DNM1P34, WBP1LP6, CEP85, RHEBL1, MYB, TALDO1, LRRC39,
BNIP3P10, SYT3, FAXDC2, ARHGAP24, CXCL3, FERP1, MORC1, GABRG3, POLG2, NPIPB11, TANGO2, BCAN, SOHLH2, NOC2LP1, OR51I2, GRIN2D, TCAF2, SNRPGP10, RHOH, ACTBP11, TRBJ1-2, EYA3, OR8B8, PRTFDC1, H1-12P,
PPBPP2, PTP4A3, SCRT2, BLVRB, ADCY7, STXBP5, SLC25A24P1, HMBS, GATA5, PPIH, CFAP53, SUGT1P1, SLC2A14, MAGEA4, RASSF5, SLC5A4P1, RPL23AP47, OR2V1, CT45A10, PARP4P3, PPM1J, NUDT3, SIGLEC12, CLEC2B, FBXO6,
FOXO1B, RAG1, KLF1, SMC6, SSX5, NPL, TARDBPP2, SPACA7, GYPC, RANP4, UQCRH, PFKFB4, CSAG4, H2BC21, CLEC18C, ATP5MGP6, PRKAR2B, SLC25A15P4, IGHV1-46, LGALS12, CYP2F2P, SIGLEC29P, POLR2CP1, SLC6A6, PRM3,
ZNF542P, TSPO2, ZKSCAN8P1, SLC4A1, NLRP7, PAGE2B, MRPL2, HDDC2, QPRT, HEMGN, AGGF1P8, FAM184A, LINC01347, CD33, STON2, FAM153A, PLBD1, RAC2, GCK, CTAGE9, CDCA4P3, PGGHG, MYH13, DHH, PRSS16,
SUSD3, TNIK, HDAC6, ATP5PDP4, CIZ1, ZNF37CP, PTK2B, ABCB10P4, CFHR4, PNCK, NDRG2, CDKN1C, NMI, YIF1B, RASGRP2, WBP1LP10, ZNF676, OMP, SYK, FCGR3A, CCL26, UCHL5, VCX3B, RDM1, SPATA31C1,
TARM1, USP24P1, NBPF4, BTNL10P, SUMO2P19, TMEM158, GABRP, EPHB6, FCF1P1, RPS28P7, RNF157, CCRL2, SLAMF1, ZNF701, TM4SF19, UNGP3, SPDYE6, PTGER3, LRRC70, USP15, MTND5P14, SH3BGR, SPDYC, MFSD2B, GAREM2,
GBGT1, FADS3, CCDC144NL, NT5DC3, SPC25, OR2T33, RCSD1, KRT79, SCARF1, RPA2, CYP2F1, GATA2, TBATA, CD80, IGHV3-35, OR5BT1P, ZNRF2P2, HSPA7, MRPS25, H1-7, DOCK8, SLC9A3P2, PCTP, OSBPL9, PROKR1,
AKAP4, CORO2A, CLEC2L, OR10A4, MIIP, IFITM1, SLC25A36P1, CT47A1, SNX18P4, POT1, XYLT1, TEC, OR2AG2, KCNE4, SP6, HIC2, OR2Z1, OOSP1, RHOBTB3, HBG2, IGHE, OR2L1P, AMELX, CD164L2, FRG2FP,
TET1P1, PDE4A, ISCA2P1, CARD9, NF1P8, ZNF767P, APOBEC3B, RPS2P25, PDSS1P1, PRAME, DIPK1C, TRDN, TMC6, MAGEB3, PPARGC1B, ZFYVE28, TEX12, IGF1, CYP1D1P, ZNF445, ALX4, HOXB8, MED15P4, POU4F1, FADS1,
XPO5, EQTN, FMR1NB, GAB2, OR2AT1P, NT5DC4, ISL2, HDC, KMT2C, SENP7, ACTG1P17, PLVAP, SEMA4C, ZNF117, CBS, TBXA2R, KCNIP2, APOBEC3C, IGHVIII-47-1, CYCSP41, CPA5, OR8B12, VSIG4, RPS20P14, ZNF702P,
OR2W6P, NINJ2, TCN1, ROR2, PHB1P12, LMO2, TSPOAP1, TLX1, COL6A4P2, TRGV4, BUD31P2, POU2AF1, ZNF391, OR8B4, TNXB, G0S2, ATP5MF, PRSS21, LRRC61, TNNT1, BMS1P4, EFHC2, BCRP8, GTSF1, HK1,
CACNA1F, POLR2KP1, SLC48A1, NOTUM, RNASE1, H1-2, ZNF826P, LCP2, RPL12P1, LRRTM1, FKBP5, WBP1LP11, FAM27E3, SCN4A, PPFIA4, POTEB3, PRKAB1, ATP6V1G2-DDX39B, FAM153CP, BMX, AKAP8P1, PI4KA, CEP57L1, DNAJB3P, DEUP1,
KLHDC10, CT47A11, SNX18P10, MAGEA6, F2RL3, MAGEB10, HBE1, IL2RG, OR7E162P, TSEN15P2, NAPSA, AKR1C8, OR2AT2P, MDC1, RENBP, CT47A10, FBXO36P1, GEMIN8P4, VIP, FAM81B, NPFFR2, ZNF74, MAGEA9, HSPA8P13, NEFH,
CTSLP8, FRG1EP, ALAS2, MTND4P23, IL3, VENTXP7, SELENOV, FMO7P, COX6B1P5, ZNF512, GYPE, MICG, CCND2, CHML, CYP3A7-CYP3A51P, NUDT16L2P, ICAM4, OR8X1P, PPP1R11P1, SLC17A7, CATSPER2, NFATC2, NMNAT3, BMS1P3, PABPN1L,
RBBP8P1, DMC1, PRKXP1, GOLGA6L5P, USP2, UGT1A12P, IMMP2L, POM121L7P, PABPC1P7, OR4F5, SNAI1, PTCHD1, MAGEB17, SLC2A3, NEK2P4, CMPK2, IGHV3-43, ZNF800, MICD, RPL37P25, CYSTM1, ARHGAP6, HRG, RPS12P31, BTBD10P2,
ZNF429, SOSTDC1, FAM27B, ANKS6, ASIC4, OR7A5, APLNR, PAEP, INHBE, ALOX12, MAGEH1, MSH5, IL10RA, ZNF273, NRBF2P2, OR51I1, NLRP14, SMIM9, MICAL2, PGR, SLC25A15P5, ITIH5, MYO16, NPPA, HMBOX1,
SDF2L1, GMFG, PECAM1, KLK13, MYLK3, GSTP1, LRRCC1, BCOR, OLFM5P, SLC18B1, TBX19, PRPS1L1, PIP5K1B, MAGEA7P, PES1P1, CELA2B, OR51B5, CNTRL, TAL1, AK3P3, OR7E12P, CT47A12, HBG1, FAR2P4, SUSD1,
RPL7AP10, RILP, SKA1, CCDC71L, ZNF204P, CDK11A, SHOX2, VN1R81P, ESRRB, GGTA1P, PATL2, FAM117A, CREG1, FCGR2C, PTP4A2, NHLH1, PDCL2, DNAJC12, FAM110D, RCL1, RGPD2, TRIT1, RASGRP4, DHRS11, ABHD12B,
HBD, ERVV-2, ENPP7P8, TRIM59, SIGLEC26P, CDRT15P1, CRACR2A, TXNDC2, GSTM3P1, TM4SF19-DYNLT2B, IGSF11, SAP25, CT47A5, TUBB8P2, AKR1E2, UROD, TEX14BP, RGMA, DGCR8, SMYD3, TRGV5, EGLN3, TEX11, SMIM30, ELAPOR2,
KIF21B, KATNA1, ZNF385A, YDJC, GALC, KLHDC8B, MUC1, LETMD1, OR8G5, HHEX, RAB9BP1, ATG9B, KCNH5, PCED1B, HNRNPCP4, KCNMB2, OR7D2, DNM1P46, CD300A, RPL7P50, MS4A13, RTBDN, GABRQ, VN1R84P, UBXN10,
CAPN12, OR8B2, ASIC3, MED15, RPL23AP87, XKRY, ZNF215, FOXD4L5, STMN1P1, ZNF692, HSPE1P19, CFAP251, HMGN1P18, RPL36AP26, UBE2Q2P16, RFC4, LRRC8B, MRPL40, BEND3P1, CT47A7
